Organism: Homo sapiens
Source: Harmonizome dataset DepMap CRISPR Gene Dependency
Set type: cell line
Association: gene-cell line associations by sensitivity of cell line to gene knockdown
Measurement: relative cell proliferation

Genes (254):
EPS8, LBR, SQSTM1, KDELR1, ADPGK, BPHL, WNT11, CNOT6, TMPO, KLC1, CX3CR1, SLC25A37, POU4F2, HASPIN, SLC6A16, SCAF8, EPG5, EXO1, SUCO, RPH3AL, OR2M5, OR4C3, CDYL, IL17B, RCHY1,
MCC, NEBL, CNEP1R1, RIMS4, ULK1, SIK2, DYNC1LI1, STK31, HBZ, OR4C13, PSKH2, RREB1, MAGEB1, EGLN3, ADRB1, IL40, APOOL, PAX8, FOLH1, ZFYVE1, CLDN9, SUPT3H, ATG9A, ATP7A, CDH19,
TNKS, GUCY1B1, IREB2, OR2M2, NFE2L2, FNDC3B, MAFG, UCP3, LEO1, ASPG, SYNGAP1, RETSAT, SPATA7, MAP1B, ARPP19, AJAP1, SH3BP5, DNAL1, WDR44, GJA8, TMBIM6, C10orf88, ATP6V0E1, TAPT1, CTSD,
HMOX2, TMEM250, IFI27, GPR65, PCNT, TCTN1, OXGR1, MOSPD1, PDZK1IP1, WFDC1, CCL26, ZNF419, MYADM, PPP1R3F, GLIPR1L2, BMP2, FAM53C, DIPK1C, EPYC, GDF3, ADAD2, IER2, KREMEN2, USP14, CORIN,
IRGQ, ATMIN, GABRD, BTG1, OR1L4, SPSB2, CFD, ZMAT3, DACT2, MED25, KLHL30, BTBD6, TAX1BP1, KDM5C, PABIR1, PTX3, PKLR, CDK13, SEZ6L, MAP3K7CL, KIF2C, PRPSAP2, SCARF1, RB1CC1, IFNA4,
TTLL11, GPR17, TOLLIP, ARPP21, VPS4B, NCAM2, PPIL3, XKR6, R3HDML, CHUK, TMEM125, OR6T1, AGK, GDF7, CCS, PLPPR2, KIFC1, PTAR1, MOG, PRKAR2A, TOM1, SLC35B3, DLGAP5, OR4L1, GTSE1,
LMNB1, ATG101, PPFIA3, PSRC1, TRIM41, ACACB, ALKBH5, ASF1A, NALF2, UBL7, GPATCH11, ARSG, SLC25A28, SETD5, CSNK2A1, ARL6IP1, GOLIM4, SYNDIG1, LGALS1, UGT1A3, KREMEN1, NQO2, PRKN, FGG, ARMCX4,
CST9, HBP1, CD14, TESMIN, TRIM58, TRNP1, OR1C1, CBR4, KCNJ2, NTRK3, DPY19L1, GUCY1A2, RIBC1, PITPNC1, NKAIN1, ACRV1, CADPS, GABRB3, SH3TC1, RNF185, CFDP1, SUPT7L, PTPRF, SMAD1, ZNF511,
ALX3, ZNF799, SYCE1, BLTP2, GLRX3, PNMA1, NCOA4, ZNF143, SERPINA11, AP2A1, ITGA11, GID8, KDELR2, ARMC5, KCNC2, TEX44, C1QL4, TREML1, FAAP20, LARP7, PDHX, CNTN5, FBXW10, HAS1, OR6P1,
BRCA1, PPIH, VSTM5, PILRB, CACNG7, LCA5L, TIAL1, ZFAT, PGAM2, GPSM3, HIP1R, LMNB2, FAM47B, SLC4A3, FSTL4, ZFP36L1, LMF1, ENTPD5, ZZZ3, CCL22, STARD7, PRR4, ST6GAL1, BAAT, CACNA1I,
TRANK1, SIAH1, RTL8C, DSCAM

Set: JHOM1
Mucinous Ovarian Cancer cell line (Cancer Dependency Map)
Link: https://depmap.org/portal/cell_line/ACH-000237
